Organism: Arabidopsis thaliana
Source: Gene Ontology annotations
Aspect: biological process
Evidence codes: IMP mutant phenotype

Genes annotated directly (3):
- AT1G64625 (Serine/threonine-protein kinase WNK (With No Lysine)-like protein): acts upstream of or within, IMP PMID:23359424
- KINESIN-13A (P-loop containing nucleoside triphosphate hydrolases superfamily protein): involved in, IMP PMID:24280391
- NAC101 (NAC-domain protein 101): involved in, IMP PMID:16103214

GO term: metaxylem development
The process whose specific outcome is the progression of the metaxylem over time, from its formation to the mature structure. The metaxylem is the part of the primary xylem that differentiates after the protoxylem and before the secondary xylem, if any of the latter is formed.
Identifier: GO:0090058
Parent terms: is a xylem development
